# amine metabolic process

Organism: Dictyostelium discoideum
Source: Gene Ontology annotations
Aspect: biological process
Evidence codes: IEA electronic annotation

The chemical reactions and pathways involving any organic compound that is weakly basic in character and contains an amino or a substituted amino group. Amines are called primary, secondary, or tertiary according to whether one, two, or three carbon atoms are attached to the nitrogen atom.

Genes annotated directly (1):
- DDB_G0287411 (hypothetical protein): involved in, IEA

Further genes annotated to more specific terms (13):
amd1, DDB_G0281309, ddcB, dhps, iptA, maoA, maoB-1, maoB-2, maoC-1, maoC-2, maoD, odc, spsA

Identifier: GO:0009308
Synonyms: amine metabolism; cellular amine metabolic process
Parent terms: is a metabolic process
Child terms with annotated genes: biogenic amine metabolic process (11); amine biosynthetic process (4); amine catabolic process (6); cytokinin metabolic process (2)
